# familial chilblain lupus

Organism: Homo sapiens
Source: GenCC gene-disease validity submissions

Genes (3):
- SAMHD1 (SAM and HD domain containing deoxynucleoside triphosphate triphosphohydrolase 1): supportive (autosomal dominant, Orphanet) PMID:27566796
- STING1 (stimulator of interferon response cGAMP interactor 1): supportive (autosomal dominant, Orphanet) PMID:27566796
- TREX1 (three prime repair exonuclease 1): supportive (autosomal dominant, Orphanet) PMID:27566796

Identifier: MONDO:0018827
